Disease: Trismus
Species: Rattus norvegicus
Database: Rat Genome Database disease ontology annotations
Description: Spasmodic contraction of the masseter muscle resulting in forceful jaw closure. This may be seen with a variety of diseases, including TETANUS, as a complication of radiation therapy, trauma, or in association with neoplastic conditions.
Identifier: DOID:9006588
Synonyms: Lock Jaw; Lockjaw; Masseter Muscle Spasm; Masseter Muscle Spasms; Masseter Spasm; Masseter Spasms
Parent terms: is a Spasm
Child terms with annotated genes: cold-induced sweating syndrome (4); distal arthrogryposis type 7 (2)
Evidence codes: ISO sequence orthology

Genes annotated directly (3):
- Bche (butyrylcholinesterase): ISO from CTD PMID:7378868
- Slc25a42 (solute carrier family 25, member 42): ISO from ClinVar PMID:25741868
- Crebbp (CREB binding lysine acetyltransferase): ISO from ClinVar PMID:25741868

Further genes annotated to more specific terms (6):
Clcf1 Crlf1 Fbn2 Klhl7 Myh8 Nod2
